Set: PMC8010670-Table 7.XLSX-LPS 3 Genes-CCL3L1 IRF6
Species: Homo sapiens
Database: Enrichr library Rummagene transcription factors
Study: PMC8010670
Set type: gene sets mined from supplementary tables of open-access papers
Resource: https://rummagene.com/

Genes (52):
- CCL4L1 (C-C motif chemokine ligand 4 like 1)
- IL1B (interleukin 1 beta)
- CSF3 (colony stimulating factor 3)
- CXCL2 (C-X-C motif chemokine ligand 2)
- CCL3L3 (C-C motif chemokine ligand 3 like 3)
- WTAP (WT1 associated protein)
- TNFAIP6 (TNF alpha induced protein 6)
- CCL3 (C-C motif chemokine ligand 3)
- G0S2 (G0/G1 switch 2)
- IL10 (interleukin 10)
- IL24 (interleukin 24)
- IL2RA (interleukin 2 receptor subunit alpha)
- HNMT (histamine N-methyltransferase)
- DNAJC3 (DnaJ heat shock protein family (Hsp40) member C3)
- CCL18 (C-C motif chemokine ligand 18)
- SAT1 (spermidine/spermine N1-acetyltransferase 1)
- CCL4 (C-C motif chemokine ligand 4)
- TNIP1 (TNFAIP3 interacting protein 1)
- RAC2 (Rac family small GTPase 2)
- IL1RN (interleukin 1 receptor antagonist)
- PLIN2 (perilipin 2)
- HAS1 (hyaluronan synthase 1)
- IL6 (interleukin 6)
- CCL20 (C-C motif chemokine ligand 20)
- AQP9 (aquaporin 9)
- CXCL1 (C-X-C motif chemokine ligand 1)
- IL1A (interleukin 1 alpha)
- MAP3K4 (mitogen-activated protein kinase kinase kinase 4)
- KTN1 (kinectin 1)
- CXCL3 (C-X-C motif chemokine ligand 3)
- LYN (LYN proto-oncogene, Src family tyrosine kinase)
- SERPINB7 (serpin family B member 7)
- CCL4L2 (C-C motif chemokine ligand 4 like 2)
- TXN (thioredoxin)
- PTGS2 (prostaglandin-endoperoxide synthase 2)
- ACSL1 (acyl-CoA synthetase long chain family member 1)
- PID1 (phosphotyrosine interaction domain containing 1)
- IDO1 (indoleamine 2,3-dioxygenase 1)
- CD59 (CD59 molecule (CD59 blood group))
- SELENOS (selenoprotein S)
- EBI3 (Epstein-Barr virus induced 3)
- ADA (adenosine deaminase)
- CCL3L1 (C-C motif chemokine ligand 3 like 1)
- SDC2 (syndecan 2)
- CXCL5 (C-X-C motif chemokine ligand 5)
- MARCKS (myristoylated alanine rich protein kinase C substrate)
- GPR84 (G protein-coupled receptor 84)
- CXCL6 (C-X-C motif chemokine ligand 6)
- ITGB8 (integrin subunit beta 8)
- ANXA5 (annexin A5)
- GNG11 (G protein subunit gamma 11)
- ITGB1 (integrin subunit beta 1)
